Organism: Danio rerio
Source: ZFIN single-gene phenotypes, by affected structure or process
Aspect: biological process

Genes whose perturbation gives this phenotype (3):
- musk: (disrupted) musk<tbr307/tbr307> ZDB-PUB-070212-37; (disrupted) WT + MO1-musk ZDB-PUB-070212-37; (disrupted) musk<tbb72/tbb72> ZDB-PUB-070212-37
- agrn (agrin): (disrupted) WT + MO1-agrn ZDB-PUB-061205-2
- chata (choline O-acetyltransferase a): (process quality) chata<tf247/tf247> ZDB-PUB-080825-29

Further genes annotated to more specific terms (8):
- tardbpb (TAR DNA binding protein b)
- spg11 (SPG11 vesicle trafficking associated, spatacsin)
- zfyve26 (zinc finger, FYVE domain containing 26)
- dok7b (docking protein 7b)
- mfn2 (mitofusin 2)
- wnt11 (wingless-type MMTV integration site family, member 11)
- lpin1a (lipin 1a)
- grna (granulin a)

Phenotype: receptor clustering
The receptor metabolic process that results in grouping of a set of receptors at a cellular location, often to amplify the sensitivity of a signaling response.
Identifier: GO:0043113
Parent terms: is a protein localization to membrane
Child terms with annotated genes: skeletal muscle acetylcholine-gated channel clustering (9)
